superoxide dismutase activity
Candida parapsilosis CDC317, Gene Ontology annotations

Catalysis of the reaction: 2 superoxide + 2 H+ = O2 + H2O2.

Identifier: GO:0004784
Synonyms: superoxide:superoxide oxidoreductase activity
Parent terms: is a antioxidant activity; is a oxidoreductase activity, acting on superoxide radicals as acceptor
Aspect: molecular function
Evidence codes: IEA electronic annotation

Genes annotated directly (3):
- CPAR2_100790 (mitochondrial 37S ribosomal protein mS42): enables, IEA
- CPAR2_807540 (mitochondrial 37S ribosomal protein mS43): enables, IEA
- CPAR2_500330 (uncharacterized protein): enables, IEA
